Organism: Homo sapiens
Source: ChEA3 tissue library, lymphatic
Content: genes co-expressed with the factor in samples of this tissue

Co-expressed genes (300):
KIFC2, FBXL6, IDUA, PILRB, UCN, PRR22, QTRT1, FASTK, ASPSCR1, DUS1L, ZFTRAF1, ANTKMT, UBALD1, EME2, MROH6, RFNG, SELENOO, CYBA, GTPBP3, CDK10, YJU2B, MZF1, KYAT1, NOXA1, SLC17A9,
HDAC10, MCRIP2, LRP5L, PIGQ, CALML6, VPS4A, ZNF579, GRAMD4, RP5-966M1.6, FAM3A, TELO2, MRPL41, FAM174C, TMUB1, ECHDC2, ANKS3, CHCHD10, ZACN, PRKACA, FAM229A, HSF4, TRAPPC14, TMEM175, WASH2P, ANKRD24,
LCAT, MAP2K2, MST1L, SHARPIN, COMTD1, DXO, GCKR, CAPN15, STX10, MTG2, CCNL2, RP11-347C12.12, IGSF8, ENTR1, BICRA, SLC12A7, MAPK8IP3, WASH6P, MAP3K10, DRD4, ZBTB7B, ZNHIT1, ZNF513, ANAPC2, CDK5RAP3,
HGH1, APC2, GNPTG, VPS9D1, ASPHD1, CC2D1A, KNDC1, MUC13, C8orf82, AKAP8L, ATAD3B, DECR2, NPEPL1, GARIN1A, POLRMT, ATP13A1, ATP5F1D, SLC33A2, PEX6, HSD17B3, SNRNP70, NOL3, MATCAP1, ZNF598, GPT2,
CAMSAP3, PAEP, SDCBP2, DGAT1, NRBP2, UNC5CL, MST1, SHFL, SCX, TAF1C, TGFBR3L, TMEM198, SDS, NGEF, SLC66A2, STX1B, TAFAZZIN, MOGS, RAB40C, RIDA, GRB14, FBXL21P, ZBTB48, RP11-5A19.5, PUS1,
MAMDC4, RHOT2, ECI1, NSMF, SALL1, MYPOP, NAGPA, TMEM198B, ITIH4, PNKP, ATG4D, LMF1, GHRHR, TPRN, LONP1, RP11-400G3.5, PCED1A, DEFB1, TMEM86B, FO538757.1, ZNF444, SHROOM1, ABCC2, OR10J6P, ASL,
CYP2C18, PIDD1, SH2B1, KAT2A, GREM2, CHRD, POR, D2HGDH, SYMPK, WASH7P, DHX34, NSUN5P2, NAXD, APOE, CEBPB, FBXW5, AP5Z1, SHC2, WDR13, TRAPPC12, ARFGAP1, CARS2, FIZ1, ABCB8, INTS11,
FLAD1, CTB-96E2.2, ABHD8, OXER1, ADSS1, NIT1, TMEM259, FAM20C, PRKCSH, E4F1, AGT, DVL1, PCK1, MRPL55, TMEM129, FOXQ1, MSRB1, DPP7, FOXA2, SPOUT1, ANO8, C1QTNF12, CDA, BOP1, CCS,
RP11-231C14.4, SPG7, MOGAT1, ATOH7, DNER, REEP6, SLC16A14, CAPS, AC145212.2, FAM167B, MED25, HGD, ERLN, SLC67A1-AS, MTG1, DACT2, CA5A, FBRSL1, TYMP, LYPD1, BCL3, ABCC6, CPS1, TMEM161A, APBB3,
CYP2C8, HPN, SIRT7, FAM156B, RNF208, LRRC14, TBC1D17, CLUH, FA2H, ZNF787, ARSL, INO80E, MYL5, NAGLU, MTHFSD, ABCC6P1, WASH3P, KB-226F1.4, DDX51, CTU2, APOC1, SCAMP4, MUM1, ZNF692, TRAP1,
CLCN7, GPT, SS18L1, FAM50A, SLC25A42, RANBP10, CYP4F12, ACAD10, KMT2B, ACBD4, APOC2, CBX4, MRPS25, METRN, CYP2C9, PAM16, SLC67A1, ZFYVE27, MAFK, ZNF524, C6orf136, PMPCA, DGCR6, NAPRT, ASIC3,
MMP15, TPGS1, HAL, AMDHD1, MYRF, ASPG, PPP1R16A, ULK1, APCS, LHPP, INHA, TMEM151A, CTH, ASGR2, SLC13A5, ARL14, MPND, FNDC4, TMEM184A, RER1, RASD1, NECAB3, ADAMTS10, HNF1A, MTND4P19

Transcription factor: GLI4 (GLI family zinc finger 4)
